microRNA set: CDK4
Species: Homo sapiens
Database: miEAA, NPInter mature

microRNAs (76):
- hsa-miR-1-3p
- hsa-miR-103b
- hsa-miR-1236-3p
- hsa-miR-124-3p
- hsa-miR-135a-3p
- hsa-miR-135b-3p
- hsa-miR-136-3p
- hsa-miR-141-3p
- hsa-miR-142-3p
- hsa-miR-149-3p
- hsa-miR-15b-5p
- hsa-miR-1827
- hsa-miR-183-3p
- hsa-miR-193b-3p
- hsa-miR-196a-3p
- hsa-miR-196b-3p
- hsa-miR-198
- hsa-miR-19a-3p
- hsa-miR-19b-1-5p
- hsa-miR-19b-2-5p
- hsa-miR-2052
- hsa-miR-206
- hsa-miR-2115-3p
- hsa-miR-214-5p
- hsa-miR-216b-5p
- hsa-miR-25-3p
- hsa-miR-299-3p
- hsa-miR-30b-3p
- hsa-miR-3153
- hsa-miR-3154
- hsa-miR-3157-5p
- hsa-miR-3173-3p
- hsa-miR-3184-3p
- hsa-miR-338-3p
- hsa-miR-340-3p
- hsa-miR-34b-3p
- hsa-miR-365a-3p
- hsa-miR-365b-3p
- hsa-miR-373-3p
- hsa-miR-4280
- hsa-miR-4307
- hsa-miR-449c-3p
- hsa-miR-486-3p
- hsa-miR-494-3p
- hsa-miR-506-3p
- hsa-miR-516a-3p
- hsa-miR-516b-3p
- hsa-miR-539-5p
- hsa-miR-545-3p
- hsa-miR-548a-5p
- hsa-miR-548b-3p
- hsa-miR-548c-3p
- hsa-miR-548d-3p
- hsa-miR-548h-5p
- hsa-miR-548i
- hsa-miR-548j-5p
- hsa-miR-548m
- hsa-miR-548w
- hsa-miR-559
- hsa-miR-5590-3p
- hsa-miR-568
- hsa-miR-578
- hsa-miR-583
- hsa-miR-613
- hsa-miR-616-3p
- hsa-miR-643
- hsa-miR-652-3p
- hsa-miR-665
- hsa-miR-711
- hsa-miR-765
- hsa-miR-766-3p
- hsa-miR-885-3p
- hsa-miR-9-3p
- hsa-miR-9-5p
- hsa-miR-921
- hsa-miR-940
